entrainment of circadian clock
Xenopus tropicalis, Gene Ontology annotations

The synchronization of a circadian rhythm to environmental time cues such as light.

Identifier: GO:0009649
Parent terms: is a response to external stimulus; is a regulation of circadian rhythm
Child terms with annotated genes: entrainment of circadian clock by photoperiod (8)
Aspect: biological process
Evidence codes: ISS sequence or structural similarity

Genes annotated directly (2):
- gna11 (guanine nucleotide binding protein (G protein), alpha 11 (Gq class)): acts upstream of or within, ISS (occurs in pinealocyte)
- gnaq (guanine nucleotide binding protein (G protein), q polypeptide): acts upstream of or within, ISS (occurs in pinealocyte)

Further genes annotated to more specific terms (8):
LOC100144974 cry2 cry4 cry1 per2 XB5887600 per1 per3
